anastral spindle assembly
Macaca mulatta, Gene Ontology annotations

The aggregation, arrangement and bonding together of a set of components to form the spindle, the array of microtubules and associated molecules that serves to move duplicated chromosomes apart, in the absence of centrosomes. Formation is initiated by the nucleation of microtubules (MTs) in the vicinity of condensed chromatin. MTs then attach to and congress around the chromatin due to activity of microtubule motors. A bipolar spindle is formed by focusing of the terminal ends of the MT array into spindle poles by molecular motors and cross-linking proteins.

Identifier: GO:0055048
Parent terms: is a spindle assembly
Aspect: biological process
Evidence codes: IEA electronic annotation

Genes annotated directly (1):
- NUMA1 (nuclear mitotic apparatus protein 1): involved in, IEA
